microRNA set: hypothalamus gonadotrophin-releasing hormone neuron development (GO:0021888)
Species: Mus musculus
Database: miEAA, GO Annotations indirect mature

microRNAs (2):
- mmu-miR-1903
- mmu-miR-1942
